Gene list: PST2
Organism: Saccharomyces cerevisiae
Source: YeastEnrichr library PPI Hubs BioGRID 2018
Set type: interaction partners of the named gene

Genes (59):
- ADE17 (bifunctional phosphoribosylaminoimidazolecarboxamide formyltransferase/IMP cyclohydrolase ADE17)
- ARP2 (actin-related protein 2)
- ASC1 (40S ribosomal protein RACK1 ASC1)
- BFR1 (Bfr1p)
- BNI1 (formin BNI1)
- CDC7 (serine/threonine protein kinase CDC7)
- CMD1 (calmodulin)
- CRN1 (coronin)
- DHH1 (DExD/H-box ATP-dependent RNA helicase DHH1)
- DUN1 (serine/threonine protein kinase DUN1)
- FLC1 (flavin adenine dinucleotide transporter)
- FLC2 (flavin adenine dinucleotide transporter FLC2)
- FMP45 (Fmp45p)
- FTR1 (high-affinity iron permease FTR1)
- GCD7 (translation initiation factor eIF2B subunit beta)
- GPA2 (guanine nucleotide-binding protein subunit alpha)
- HNM1 (Hnm1p)
- INA1 (Ina1p)
- MAM33 (Mam33p)
- MEP1 (ammonium permease MEP1)
- MID2 (Mid2p)
- MMS22 (Mms22p)
- MUP1 (Mup1p)
- NAB2 (mRNA-binding protein NAB2)
- OSH6 (oxysterol-binding protein OSH6)
- OSH7 (oxysterol-binding protein related protein OSH7)
- PDR12 (ATP-binding cassette multidrug transporter PDR12)
- PHO85 (cyclin-dependent serine/threonine-protein kinase PHO85)
- PPZ1 (salt homeostasis regulator)
- PST2 (flavodoxin-like fold family protein)
- RFS1 (flavodoxin-like fold family protein)
- RPN1 (proteasome regulatory particle base subunit RPN1)
- RPN11 (proteasome regulatory particle lid subunit RPN11)
- RTS1 (protein phosphatase 2A regulatory subunit RTS1)
- SFK1 (Sfk1p)
- SLD2 (Sld2p)
- SLM1 (phosphatidylinositol 4,5-bisphosphate-binding protein)
- SNF4 (AMP-activated serine/threonine-protein kinase regulatory subunit SNF4)
- SSA2 (Hsp70 family chaperone SSA2)
- SSB2 (Hsp70 family ATPase SSB2)
- SSE1 (adenyl-nucleotide exchange factor SSE1)
- STE50 (Ste50p)
- SYP1 (Syp1p)
- TAE1 (N-terminal protein methyltransferase)
- TCB3 (Tcb3p)
- TEM1 (Ras family GTPase TEM1)
- THI7 (thiamine transporter THI7)
- TOM1 (E3 ubiquitin-protein ligase TOM1)
- TPH3 (Tph3p)
- WSC2 (Wsc2p)
- XRS2 (Xrs2p)
- YBL029C-A (uncharacterized protein)
- YCK1 (serine/threonine protein kinase YCK1)
- YCP4 (flavodoxin-like fold family protein)
- YGL108C (uncharacterized protein)
- YGR130C (uncharacterized protein)
- YKU80 (ATP-dependent DNA helicase YKU80)
- YLR326W (uncharacterized protein)
- YOR1 (ATP-binding cassette transporter YOR1)
